RASopathy
Homo sapiens, Harmonizome dataset ClinVar Gene-Phenotype Associations 2025

Set type: phenotype
Association: gene-phenotype associations by crowd-sourced curation
Measurement: genetic association by literature curation

Genes (23):
BRAF, PPP1CB, BCL11B, CLCN1, MAP2K2, PTPN11, SLC26A4, HRAS, MKRN2, LRRC56, DDC, PAH, SOS1, LZTR1, NF1, MRAS, RNASE3, SOS2, SHOC2, CBL, NRAS, RRAS2, MAP2K1
